Organism: Homo sapiens
Source: miEAA, miRPathDB GO Biological process mature

microRNAs (3):
- hsa-miR-26b-5p
- hsa-miR-155-3p
- hsa-miR-125b-5p

microRNA set: cellular response to vitamin D
